DisGeNET Gene-Disease Associations
Organism: Homo sapiens
Source: Harmonizome
Gene-disease associations sourced from curated repositories, GWAS catalogues, animal models and the scientific literature

## Posterior Tibial Tendon Dysfunction
Genes: ESR1

## Root Caries
Genes: NDUFAB1

## Askin'S Tumor
Genes: CD99, ERG, EWSR1, FGF2, FLI1, SCG2

## Hemoglobin H Disease, Nondeletional
Genes: HBA1, HBA2

## Gram-Positive Bacteremia
Genes: ACE, MBL2, SIRT1

## Urachal Abscess
Genes: SMUG1

## Low Grade Fibromyxoid Sarcoma With Giant Collagen Rosettes
Genes: CREB3L2, FUS

## Mid-Dermal Elastolysis
Genes: ELN, LOXL2, MMP1

## Ivory Epiphyses Of The Toes
Genes: EIF2AK3

## Distal Tibial Bowing
A bending or abnormal curvature of the distal portion of the tibia. (Human Phenotype Ontology, HP_0006414)
Genes: COL10A1, PTCH1

## Optic Nerve Astrocytoma
Genes: BRAF, CDKN2A, KIAA1549

## Growing Teratoma Syndrome
Genes: HDC, PTEN

## Chronic Headache
Genes: COMT, NOTCH3, TTN

## Myopic Macular Degeneration
Genes: GJD2, KCNMA1, MMP2

## Tylosis With Esophageal Cancer
Genes: ADAM17, RHBDF2, ROS1, SST, UBXN11

## Reaction To Severe Stress, And Adjustment Disorders
Genes: EBF1

## Paraneoplastic Polyneuropathy
Genes: CNTNAP1, DPYSL5

## Skull Base Meningioma
Genes: MIB1, MKI67, PGR, WT1

## Arteriovenous Malformation Of Liver
Genes: ACVRL1, ENG

## Hidradenitis Suppurativa, Familial
Genes: EGFR, NCSTN, PSEN1, PSENEN, RAB31

## Acquired Torsion Dystonia
Genes: PNKD

## Pulmonary Veno-Occlusive Disease And/Or Pulmonary Capillary Hemangiomatosis
Genes: EIF2AK4

## Toxic Nodular Goiter
Genes: TGFB1, TSHR

## Aplasia/Hypoplastia Of The Eccrine Sweat Glands
Absence or developmental hypoplasia of the eccrine sweat glands. (Human Phenotype Ontology, HP_0007592)
Genes: EDA, LMNA, ZMPSTE24

## Left Posterior Fascicular Block
Genes: LCT, POMC, SCN5A

## Neonatal Rickets
Genes: PTH

## Refractive Amblyopia
Genes: PTPN11

## Plantar Lipomatosis, Unusual Facies, And Developmental Delay
Genes: TBL1XR1

## Jejunal Atresia
A developmental defect resulting in abnormal closure, or atresia of the tubular structure of the jejunum. (Human Phenotype Ontology, HP_0005235)
Genes: CENPF, RFX6, TTC7A

## Malignant Mesenchymal Tumor
Genes: CDH11, IGF2, MME, VIM

